# TLK1

Organism: Homo sapiens
Source: Harmonizome dataset Pathway Commons Protein-Protein Interactions
Set type: interacting protein
Association: protein-protein associations from low-throughput or high-throughput protein-protein interaction data
Measurement: association by data aggregation

tousled-like kinase 1. The protein encoded by this gene is a serine/threonine kinase that may be involved in the regulation of chromatin assembly. The encoded protein is only active when it is phosphorylated, and this phosphorylation is cell cycle-dependent, with the maximal activity of this protein coming during S phase. The catalytic activity of this protein is diminished by DNA damage and by blockage of DNA replication. Three transcript variants encoding different isoforms have been found for this gene. [provided by RefSeq, Nov 2011] (NCBI Entrez Gene Database, 9874)

Genes (76):
AGGF1, AMBRA1, ARB2A, ASF1A, ASF1B, AURKA, CHEK1, CIZ1, CREB3L2, CTTNBP2NL, DCAF7, DEFA1, DYNC1H1, DYNC1I2, DYNC1LI1, DYNC1LI2, DYNC2I1, DYNC2I2, DYNLL1, DYNLL2, DYNLRB1, ELAVL1, EML3, FBXO30, FBXO38,
GLCCI1, GPHN, H1-1, H3C2, HDAC2, HMMR, IFFO2, INPP1, KANK1, KANK2, KDM1A, KNSTRN, LTF, MASTL, MBP, MOB4, MORC3, MPO, MTPAP, NBN, NEK9, PDCD10, PIGR, PIP, PPP2CA,
PPP2CB, PPP2R1A, PRKAR2A, RAD9A, RCOR1, RCOR3, SACK1D, SKP1, SNAP23, SPAG5, STK25, STRIP1, STRN, STRN3, STRN4, TLK2, TP53BP1, TRPS1, UBC, UBE3C, XPO7, YWHAE, ZMYM2, ZMYM3, ZMYM4,
ZNF609

Link: http://www.ncbi.nlm.nih.gov/gene/9874
